Organism: Homo sapiens
Source: Enrichr library Rummagene kinases
Set type: gene sets mined from supplementary tables of open-access papers
Resource: https://rummagene.com/

Genes (28):
PVR RAB13 RASGRP4 RBPJ RCN3 RGS16 RHOU RORA SDC4 SEMA7A SERPINB1 SKIL SLC27A2 SMAD7 SPR SSTR3 STEAP1 STEAP1B TBKBP1 TBX21 THEM5 TIAM2 TMCC2 TMPRSS6 TNF
TNFRSF12A TUBB6 TYMP

Gene set: PMC4955732-NIHMS790110-supplement-2.pdf-2-PTK2 PTK2
Study: PMC4955732
